Disease: aortic aneurysm, familial thoracic 12
Species: Homo sapiens
Database: GenCC gene-disease validity submissions
Identifier: MONDO:0030731

Genes (1):
- THSD4 (thrombospondin type 1 domain containing 4): strong (autosomal dominant, Labcorp Genetics (formerly Invitae)) PMID:32855533
